Organism: Mus musculus
Source: singleCellBase
Tissue: Kidney

Markers, PMID 33420268 (1):
Osr2

Cell type: Bowman capsule, Kidney
Papers: Single cell RNA sequencing uncovers cellular developmental sequences and novel potential intercellular communications in embryonic kidney
